Organism: Mus musculus
Source: singleCellBase
Tissue: Multiple tissues

Markers, PMID 32949498 (8):
- Apela (apelin receptor early endogenous ligand)
- Aqp1 (aquaporin 1)
- Bst1 (bone marrow stromal cell antigen 1)
- Cryab (crystallin, alpha B)
- Epcam (epithelial cell adhesion molecule)
- Lrp2 (low density lipoprotein receptor-related protein 2)
- Plet1 (placenta expressed transcript 1)
- Spp2 (secreted phosphoprotein 2)

Cell type: Loop of henle, Multiple tissues
Papers: Generation of a p16 Reporter Mouse and Its Use to Characterize and Target p16 high Cells In Vivo
